# ncrna metabolic process

Organism: Homo sapiens
Source: Harmonizome dataset GO Biological Process Annotations 2015
Set type: biological process

The chemical reactions and pathways involving non-coding RNA transcripts (ncRNAs). (Gene Ontology, GO_0034660)

Genes (369):
EXOSC5, PHAX, METTL15, SIRT1, QARS, BCDIN3D, INTS3, TARBP2, DTD2, METTL2A, AIMP1, AARS2, UTP15, GATB, DCAF13, CLNS1A, INTS10, RRP8, DUS3L, MRM1, UTP4, TRIT1, EARS2, EXOSC7, PARS2,
POLR2L, MOV10L1, CDK5RAP1, DIS3, POLR2C, POLR2B, MARS1, SNRPE, EMG1, TRMT1L, SNRPD3, DROSHA, MTERF4, WDR12, RPL26, VARS1, DUS1L, TRIM71, NSUN5, MYBL1, HARS2, POLR2H, NUDT16, C1D, NCBP2,
ASZ1, WDR46, URM1, TUT4, RPP21, PTCD1, SARS2, DDX21, SNUPN, ISG20, FCF1, HSD17B10, CLP1, RRP1B, RPS8, BYSL, PUS7, TENT4B, INTS6, GAR1, LARS2, MOCS3, LCMT2, RPL14, THG1L,
NIFK, PIWIL2, TRMT44, ELP3, TFB1M, EXOSC10, TSEN54, WDR36, SART1, NGDN, EPRS1, FARSA, RPP30, TRMT61B, PES1, HEATR1, TSLIG1, DKC1, DTD1, SNAPC4, TRPT1, GATC, TDRD12, LAS1L, RPF1,
DDX51, TRMT10C, TRMT9B, WDR3, UTP6, INTS5, PSTK, SNAPC2, MPHOSPH10, CARS2, SRRT, NOP2, SNRPG, PPA2, FTSJ3, FKBP6, SNRPF, LIN28A, WDR55, CTU2, TRDMT1, SNRPD2, BOP1, NOL11, SSB,
METTL25B, INTS9, RRP1, BUD23, POLR2A, AIMP2, GEMIN5, CTU1, TSEN2, CDKAL1, ELL2, NOL6, AGO1, POLR2I, SEPSECS, PRMT5, RPS28, LIN28B, RPS21, RPSA, NCBP1, FARSB, TYW3, UTP3, EXOSC8,
EXOSC2, PUS7L, TUT1, INTS2, ALKBH8, METTL16, TRUB2, INTS4, RPF2, RPP25, TBL3, USB1, IMP4, TYW2, TPRKB, FTSJ1, SMAD3, GTPBP3, UTP11, NSUN4, MRM3, GEMIN6, LARS1, PPA1, SNAPC3,
RPS17, RRP7A, NSA2, EXOSC9, GEMIN4, ELAC1, PIWIL4, EEF1E1, CARS1, TRMT13, QTRT2, TRNT1, TFB2M, KARS1, ELAC2, IMP3, EXOSC1, PUS1, QTRT1, PLD6, FRG1, AGO4, AARS1, INTS1, INTS7,
RPS6, TDRD1, DDX20, SAMTOR, RBFA, EIF4A3, NOC4L, NSUN2, RPL35A, RRP36, TYW5, TRUB1, AGO2, EXOSC6, ICE2, RPS15, RPL5, UTP23, FARS2, PUS3, LAGE3, DIS3L2, HARS1, OSGEPL1, RTRAF,
TRMT5, NARS2, WDR4, NOL8, POLR2E, INTS11, SNRPB, MARS2, WDR77, EXOSC4, NARS1, METTL2B, KRR1, TYW1, RARS1, MRM2, UTP18, POLR2G, RPL7, ICE1, TRMT11, DDX56, IARS2, SRFBP1, GEMIN2,
SBDS, ZC3H8, YBEY, MTO1, SMAD1, ADAT3, TRMT6, PUS10, TSR3, GRSF1, PRKRA, POLR2F, PRORP, IARS1, POLR2J, ADAT2, SUV39H1, TP53RK, PA2G4, TSR2, TGS1, FBL, INTS8, RPS16, RPL11,
GEMIN7, DUS2, RARS2, DUS4L, TDRD6, CHD7, DARS1, MAEL, MTREX, TSEN15, TRMT10A, ADAR, DDX47, POP1, TRMT2B, RRP9, WBP11, RTCB, NOP10, NHP2, TARS3, WARS2, HENMT1, POP7, NAF1,
ELL3, NPM3, SMAD2, ERI1, EXOSC3, TRMT1, RPP40, YARS1, POLR2K, SARS1, PIWIL1, NOLC1, DGCR8, GARS1, TYW1B, METTL1, QRSL1, TARS2, ERI3, NOP14, PUSL1, POP5, DIS3L, VARS2, NOP58,
TDRD9, DIMT1, MPHOSPH6, LSM6, XRN1, RNASEL, ERN2, SNRPD1, NOL9, TRMU, TRMT61A, AGO3, GTF2H5, RPS14, NOP56, TDRKH, MTFMT, DDX1, DDX4, DICER1, DEDD2, UTP25, UTP14C, RPS7, POLR2D,
PDCD11, ELL, UTP20, ADAT1, TARS1, DALRD3, DARS2, OSGEP, INTS12, RPAP2, FDXACB1, UTP14A, POP4, RPS19, MEPCE, RPP38, YARS2, WARS1, RPS24

Link: http://amigo.geneontology.org/amigo/term/GO:0034660
